Organism: Homo sapiens
Source: miEAA, GO Annotations indirect mature

microRNAs (16):
- hsa-miR-125a-5p
- hsa-miR-1252-3p
- hsa-miR-3671
- hsa-miR-215-5p
- hsa-miR-4422
- hsa-miR-29a-3p
- hsa-miR-493-5p
- hsa-miR-3646
- hsa-miR-192-5p
- hsa-miR-125b-5p
- hsa-miR-4693-3p
- hsa-miR-4712-3p
- hsa-miR-26a-5p
- hsa-miR-6835-3p
- hsa-miR-29c-3p
- hsa-miR-29b-3p

microRNA set: regulation of DNA N-glycosylase activity (GO:1902544)
